Organism: Homo sapiens
Source: CellMarker 2.0
Tissue: Bone
Condition: Multiple Myeloma

Marker genes (5):
- CD19 (CD19 molecule): review (PMID 33188876)
- CD27 (CD27 molecule): review (PMID 33188876)
- ALDH1A1 (aldehyde dehydrogenase 1 family member A1): reported as ALDH1; review (PMID 33188876)
- MS4A1 (membrane spanning 4-domains A1): reported as CD20; review (PMID 33188876)
- ABCG2 (ATP binding cassette subfamily G member 2 (JR blood group)): review (PMID 33188876)

Cell type: Cancer stem cell, Bone, Multiple Myeloma
Papers: Designing precision medicine panels for drug refractory cancers targeting cancer stemness traits. Biochimica et biophysica acta. Reviews on cancer 2020 (PMID 33188876)
